pigmentation
Dictyostelium discoideum, Gene Ontology annotations

The accumulation of pigment in an organism, tissue or cell, either by increased deposition or by increased number of cells.

Identifier: GO:0043473
Parent terms: is a biological_process
Child terms with annotated genes: cellular pigmentation (1); pigment accumulation (1); developmental pigmentation (1)
Aspect: biological process
Evidence codes: IBA biological aspect of ancestor

Genes annotated directly (1):
- lvsB (BEACH domain-containing protein): involved in, IBA

Further genes annotated to more specific terms (1):
- DDB_G0292106 (hypothetical protein)
